GO term: neuroligin clustering involved in postsynaptic membrane assembly
Species: Drosophila melanogaster
Database: Gene Ontology annotations
Description: The receptor clustering process involved in assembly of the postsynaptic membrane in which neuroligins are localized to distinct domains in the cell membrane. Neuroligins are neuronal cell surface proteins on the postsynaptic membrane that mediate synapse formation between neurons.
Identifier: GO:0097118
Synonyms: postsynaptic neuroligin clustering
Parent terms: is a receptor clustering; part of postsynaptic membrane assembly
Aspect: biological process
Evidence codes: IMP mutant phenotype

Genes annotated directly (1):
- Nrx-1 (Neurexin 1): involved in, IMP PMID:27838296
